Organism: Homo sapiens
Source: Rat Genome Database disease ontology annotations
Evidence codes: IAGP association of genotype and phenotype; ISS sequence or structural similarity

Genes annotated directly (2):
- GPHN (gephyrin): IAGP from ClinVar PMID:25741868; IAGP from ClinVar PMID:28492532
- MOCS1: IAGP from ClinVar; IAGP from OMIM; IAGP from ClinVar PMID:12754701; 8 more

Disease: molybdenum cofactor deficiency type A
A molybdenum cofactor deficiency that has material basis in homozygous or compound heterozygous mutation in the MOCS1 gene on chromosome 6p21.
Identifier: DOID:0111164
Synonyms: combined deficiency of sulfite oxidase, xanthine dehydrogenase and aldehyde oxidase type A; MOCODA; MOCOD type A; molybdenum cofactor deficiency, complementation group A; SULFITE OXIDASE DEFICIENCY DUE TO MOLYBDENUM COFACTOR DEFICIENCY TYPE A
Parent terms: is a molybdenum cofactor deficiency
